Organism: Homo sapiens
Source: Gene Ontology annotations
Aspect: cellular component
Evidence codes: IBA biological aspect of ancestor; IDA direct assay; IEA electronic annotation; TAS traceable author statement

Genes annotated directly (7):
- CASP3 (caspase 3): part of, IBA; IEA
- FAS (Fas cell surface death receptor): part of, IDA PMID:11101870; IDA PMID:21803845
- RIPK1 (receptor interacting serine/threonine kinase 1): part of, IDA PMID:11101870
- TRADD (TNFRSF1A associated via death domain): part of, TAS PMID:18309324
- FADD (Fas associated via death domain): part of, IDA PMID:11101870; TAS PMID:18309324; IDA PMID:21803845; IEA
- CFLAR (CASP8 and FADD like apoptosis regulator): part of, IDA PMID:21803845; IEA
- CASP8 (caspase 8): part of, IDA PMID:11101870; IDA PMID:21803845; IEA

Further genes annotated to more specific terms (2):
FAF1, CASP10

GO term: death-inducing signaling complex
A protein complex formed by the association of signaling proteins with a death receptor upon ligand binding. The complex includes procaspases and death domain-containing proteins in addition to the ligand-bound receptor, and may control the activation of caspases 8 and 10.
Identifier: GO:0031264
Synonyms: death receptor-induced signaling complex; death receptor-induced signalling complex; death-inducing signalling complex; DISC; DISC protein complex
Parent terms: is a plasma membrane protein complex
Child terms with annotated genes: CD95 death-inducing signaling complex (6)
